Gene list: MP:0004920 increased placenta weight
Species: Mus musculus
Database: Enrichr library MGI Mammalian Phenotype 2017
Set type: genes associated with a phenotype

Genes (11):
- Esx1 (extraembryonic, spermatogenesis, homeobox 1)
- Ghr (growth hormone receptor)
- Gpc3 (glypican 3)
- H19 (H19, imprinted maternally expressed transcript)
- Igf2 (insulin-like growth factor 2)
- Igf2r (insulin-like growth factor 2 receptor)
- Mir127 (microRNA 127)
- Nrk (Nik related kinase)
- Phlda2 (pleckstrin homology like domain, family A, member 2)
- Plac1 (placental specific protein 1)
- Rtl1 (retrotransposon Gaglike 1)
